# histone H2A acetyltransferase activity

Organism: Gallus gallus
Source: Gene Ontology annotations
Aspect: molecular function
Evidence codes: IBA biological aspect of ancestor; IEA electronic annotation; ISS sequence or structural similarity

Catalysis of the reaction: acetyl-CoA + histone H2A L-lysine = CoA + histone H2A N6-acetyl-L-lysine.

Genes annotated directly (2):
- NAA40 (N(alpha)-acetyltransferase 40, NatD catalytic subunit): enables, IEA; IBA
- ING3 (inhibitor of growth family member 3): contributes to, IEA; ISS

Identifier: GO:0043998
Synonyms: H2A histone acetylase activity; H2A histone acetyltransferase activity; H2A histone lysine N-acetyltransferase activity
Parent terms: is a histone acetyltransferase activity
